Disease: Bartter disease type 3
Species: Danio rerio
Database: Alliance of Genome Resources disease annotations
Description: A Bartter disease that has material basis in homozygous or compound heterozygous mutation in the kidney chloride channel B gene (CLCNKB) on chromosome 1p36.
Identifier: DOID:0110144
Synonyms: BARTS3; Bartter syndrome, classic; Bartter syndrome, type 3
Parent terms: is a Bartter disease
Evidence codes: IEA electronic annotation

Associated genes (1):
- clcnk (chloride voltage-gated channel K): implicated via orthology, IEA based on CLCNKB (Hsa), Clcnkb (Mmu)
